Organism: Caenorhabditis elegans
Source: WormBase phenotype annotations

Genes whose perturbation gives this phenotype (1):
- pop-1 (Protein pop-1): (RNAi) WBPaper00037609; (RNAi) WBPaper00042342

Phenotype: fewer hypodermal cells
The population of hypodermal cells is reduced compared to control animals.
Identifier: WBPhenotype:0002190
Parent terms: is a cell number decreased
